SETD3
Homo sapiens, Harmonizome dataset Pathway Commons Protein-Protein Interactions

SET domain containing 3.  (NCBI Entrez Gene Database, 84193)

Link: http://www.ncbi.nlm.nih.gov/gene/84193
Set type: interacting protein
Association: protein-protein associations from low-throughput or high-throughput protein-protein interaction data
Measurement: association by data aggregation

Genes (241):
A2M, ACP2, ACTB, ACTG1, ACTN1, ACTN4, ADGRE5, ADNP, AHNAK, ANP32B, ANXA11, ANXA2, AP2B1, AP3D1, AP3S1, APEX1, APMAP, APP, ARF1, ARHGDIB, ARL2, ASAH1, ATP1B3, ATP6AP1, ATP6V1A,
ATP6V1B2, ATP6V1C1, ATP6V1E1, AXIN1, BSG, BTD, BTN2A1, C11ORF48, CAND1, CAPZA1, CAPZA2, CASP10, CD109, CD276, CD36, CD44, CD46, CD9, CFL1, CHMP2A, CLN5, CLPTM1, CLTC, CLU, COL5A1,
COLGALT1, COMMD5, COPB1, COPZ1, CRTAP, CSE1L, CSK, CTSD, CYFIP1, DNASE2, DNM1L, DNM2, DPP7, DSG1, DYNC1H1, ECE1, EHD1, EHD4, ELAVL1, EMC1, ENO1, EPB41L2, ERO1A, EYS, EZR,
FBN1, FCSK, FKBP10, FKBP9, FLNA, FLNB, FLNC, FNTA, FOLR1, GAA, GAPDH, GBA1, GLMP, GNS, GPA33, GSK3B, GUSB, HEXA, HSPA13, HYOU1, IFRD1, IGF2R, IPO5, IQGAP1, IQGAP2,
ITGA3, ITGA5, ITGAV, ITGB1, ITSN1, KHDRBS1, KIF5B, KLC1, KPNB1, L1CAM, LAMA5, LAMC1, LAMP1, LAMP2, LASP1, LDHA, LDHB, LGALS3BP, LGALS4, LNPEP, M6PR, MAN2B1, MAPK1, MAPK3, MARCKS,
MSN, MX1, MYH14, MYH9, MYL6, MYL6B, MYOD1, NCAPG, NCEH1, NCSTN, NDOR1, NOMO1, NPC1, NUP210, P3H1, P4HA1, P4HTM, PCNA, PCYOX1, PDCD10, PHGDH, PIGR, PIGS, PIGT, PKM,
PLA2G15, PLAA, PLCB3, PLEC, PLOD1, PLOD2, PLOD3, PLXNB2, PODXL2, POFUT4, PPL, PPP1CA, PPP2R1A, PPP2R2A, PPP5C, PPT1, PRKDC, PSAP, RAB11A, RAB15, RAB5B, RAB5C, RAB7A, RAC1, RAC2,
RACK1, RAD21, RAN, RCC2, RDX, RIGI, SART3, SCARB1, SCARB2, SEC31A, SEL1L, SELENBP1, SEPTIN2, SEPTIN7, SEPTIN9, SERPINA1, SET, SGSH, SH3GL2, SIAE, SLC3A2, SNX1, SNX2, SPTAN1, SPTBN1,
SRP14, SRP68, SRP72, SRPK1, SSR1, STIP1, STOM, STT3A, STT3B, STX3, SUMF1, SUN2, TFRC, TKFC, TLN1, TMX3, TNPO1, TPBG, TPM3, TPP1, TREML2, TRIM28, TSPEAR, TUBB, TUBB4A,
TXNDC15, UBC, UBE2O, UBQLN1, UBQLN2, UBXN1, USO1, VPS37C, VSNL1, WNK1, XPO1, XPO4, XPO5, XPO7, XPOT, ZWILCH
